Organism: Rattus norvegicus
Source: Gene Ontology annotations
Aspect: molecular function
Evidence codes: IBA biological aspect of ancestor; IEA electronic annotation; ISO sequence orthology

Genes annotated directly (1):
- Smpd4: enables, IEA; IBA; ISO

GO term: sphingomyelin phosphodiesterase D activity
Catalysis of the reaction: H2O + sphingomyelin = ceramide 1-phosphate + choline + H+.
Identifier: GO:0050290
Parent terms: is a sphingomyelin phosphodiesterase activity
